Organism: Homo sapiens
Source: Enrichr library GeneSigDB
Set type: gene signatures transcribed from tables of published papers
Resource: https://pubmed.ncbi.nlm.nih.gov/22110038/

Genes (9):
- CD163 (CD163 molecule)
- PIM2 (Pim-2 proto-oncogene, serine/threonine kinase)
- LAMB2 (laminin subunit beta 2)
- CD38 (CD38 molecule)
- CD2 (CD2 molecule)
- CD14 (CD14 molecule)
- PIM1 (Pim-1 proto-oncogene, serine/threonine kinase)
- CD53 (CD53 molecule)
- CXCR4 (C-X-C motif chemokine receptor 4)

Gene set: 12473593-table2
Study: PMID:12473593
